# ZBTB3

Organism: Homo sapiens
Source: miEAA, miRTarBase mature

microRNAs (75):
hsa-miR-124-3p hsa-miR-1247-3p hsa-miR-1273h-5p hsa-miR-1281 hsa-miR-1292-3p hsa-miR-149-3p hsa-miR-1827 hsa-miR-1910-3p hsa-miR-1976 hsa-miR-214-5p hsa-miR-24-3p hsa-miR-2467-3p hsa-miR-30b-3p hsa-miR-3160-3p hsa-miR-3192-5p hsa-miR-3612 hsa-miR-3613-3p hsa-miR-3689a-3p hsa-miR-3689b-3p hsa-miR-3689c hsa-miR-371b-5p hsa-miR-373-5p hsa-miR-377-5p hsa-miR-383-3p hsa-miR-3925-3p
hsa-miR-4257 hsa-miR-4279 hsa-miR-4284 hsa-miR-4432 hsa-miR-4477b hsa-miR-4485-5p hsa-miR-4487 hsa-miR-451b hsa-miR-4537 hsa-miR-455-3p hsa-miR-4668-5p hsa-miR-4696 hsa-miR-4722-3p hsa-miR-4728-5p hsa-miR-4734 hsa-miR-4753-5p hsa-miR-4767 hsa-miR-490-3p hsa-miR-498-5p hsa-miR-506-3p hsa-miR-542-3p hsa-miR-5571-5p hsa-miR-558 hsa-miR-6086 hsa-miR-616-5p
hsa-miR-622 hsa-miR-6499-3p hsa-miR-650 hsa-miR-6501-3p hsa-miR-6511a-5p hsa-miR-6514-3p hsa-miR-6516-5p hsa-miR-6727-3p hsa-miR-6747-3p hsa-miR-6776-5p hsa-miR-6778-3p hsa-miR-6779-5p hsa-miR-6780a-5p hsa-miR-6785-5p hsa-miR-6799-5p hsa-miR-6811-3p hsa-miR-6847-3p hsa-miR-6861-5p hsa-miR-6883-5p hsa-miR-7106-5p hsa-miR-7851-3p hsa-miR-7856-5p hsa-miR-7977 hsa-miR-888-5p hsa-miR-93-5p
